Relations of Homo sapiens SH3GLB2 in MSigDB transcription factor motif sets, through Pathway Commons

SH3GLB2 has its expression controlled by DDIT3; ELK1; FOXF2; GATA3; MEF2A; MYOD1; PAX4; RFX1; SP1; TBP; TCF3; TP53; ZBTB18.